Organism: Saccharomyces cerevisiae S288C
Source: Gene Ontology annotations
Aspect: biological process
Evidence codes: IGI genetic interaction

Genes annotated directly (2):
- CDC14 (phosphoprotein phosphatase CDC14): involved in, IGI with CDC5 (happens during mitotic cell cycle phase) PMID:41533572
- CDC5 (polo kinase CDC5): involved in, IGI with CDC14 (happens during mitotic cell cycle phase) PMID:41533572

Further genes annotated to more specific terms (14):
TOP3, SGS1, RAD54, MUS81, RFA1, MMS4, RFA2, RMI1, RAD4, RDH54, RFA3, TOP1, HMO1, TOP2

GO term: DNA conformation change
A cellular process that results in a change in the spatial configuration of a DNA molecule. A conformation change can bend DNA, or alter the, twist, writhe, or linking number of a DNA molecule.
Identifier: GO:0071103
Synonyms: DNA conformation modification
Parent terms: is a chromosome organization
Child terms with annotated genes: DNA topological change (12); DNA geometric change (2)
